# AN3CA ENDOMETRIUM

Organism: Homo sapiens
Source: Enrichr library Cancer Cell Line Encyclopedia
Set type: genes highly expressed in a cancer cell line relative to other lines
Resource: https://portals.broadinstitute.org/ccle/home

Genes (169):
ABCG4, ABHD16A, ALDH1A2, APBB1, ARHGEF25, ART4, ASB4, ASPG, ATAT1, ATOH8, B3GALT1, BCORL1, BOC, BRD8, BTRC, C10orf62, CA14, CA5BP1, CACNA1A, CASP5, CCDC160, CD207, CDH23, CFAP157, CHST6,
CIB2, CITED1, COL27A1, CPA1, CPA2, CTXN1, CUBN, DIPK2A, DLX1, DLX2, DPF1, DPYSL4, DUSP9, ECEL1, ELOVL3, FAM171A2, FAM66C, FAM9C, FBXL19-AS1, FGF10, FNDC4, FOXD2, FOXD2-AS1, GABRQ, GFRA4,
GGTA1P, GLI1, GLRA2, GPM6B, GPR137, GPR162, GSC, HDAC8, HMX1, HOXA2, HOXB13, HOXC11, HSD17B1, IGDCC3, IL17RD, KAZALD1, KCNE4, KCNQ2, KLHL17, LINC00112, LINC00523, LINC00574, LLGL1, LOC100127891, LOC100130705,
LOC100505606, LOC100505967, LOC100506405, LOC100506834, LOC100506995, LOC100507194, LOC100507470, LOC100507563, LOC100507634, LOC147646, LOC283089, LOC284998, LOC285501, LOC285796, LOC51145, LOC643733, LOC645722, LOC92249, LRFN5, LRRC73, LRWD1, MAGEC1, MAGEC2, MALSU1, MAPK8IP1,
MEOX2, MEX3B, MGC16703, MGP, MTA2, NALF2, NKAIN1, NRG2, OLIG2, OR7C1, PALM3, PAX2, PBX2, PCDHAC2, PCDHB9, PCDHGB7, PCSK4, PDE6H, PDGFRL, PDK4, PKDCC, PLA2G3, PLEKHA8, PLPP7, POU3F3,
PRKG1, PRPH, PYY2, RBPMS2, REEP2, RNF215, SAGE1, SALL4, SEMA6A, SHBG, SHISA3, SLC29A4, SMCO3, SMO, SOBP, SOX8, SPATA22, SPATA6, STPG2, TAS2R40, TBX2, TEAD2, TENT5D, TIAL1, TMEM220,
TMEM221, TMEM88, TNP2, TPK1, TSNAXIP1, TSPYL2, TTYH1, TUBB4A, WFDC1, XIRP2, ZBTB9, ZFHX2, ZFP2, ZKSCAN3, ZKSCAN7, ZNF219, ZNF599, ZNF625, ZNF853
